Module: xenobiotic metabolism (M164)
Species: Homo sapiens
Database: Blood transcription modules (Li and others, 2014)

Genes (10):
- UGT2A3 (UDP glucuronosyltransferase family 2 member A3)
- GIPC2 (GIPC PDZ domain containing family member 2)
- SLC3A1 (solute carrier family 3 member 1)
- CYP3A5 (cytochrome P450 family 3 subfamily A member 5)
- SMIM24 (small integral membrane protein 24)
- DPYS (dihydropyrimidinase)
- UPB1 (beta-ureidopropionase 1)
- LRRC19 (leucine rich repeat containing 19)
- CYP3A7 (cytochrome P450 family 3 subfamily A member 7)
- HHLA2 (HHLA2 member of B7 family)
